Organism: Caenorhabditis elegans
Source: Gene Ontology annotations
Aspect: biological process
Evidence codes: IBA biological aspect of ancestor; IDA direct assay

Genes annotated directly (3):
- gda-1 (CMP/dCMP-type deaminase domain-containing protein): involved in, IBA
- gda-2 (CMP/dCMP-type deaminase domain-containing protein): involved in, IBA
- Y43F8C.13 (Nucleoside hydrolase): involved in, IDA PMID:28218438

Further genes annotated to more specific terms (3):
- adah-1 (adenosine deaminase)
- adal-1 (Adenosine deaminase-like protein)
- pnp-1

GO term: purine nucleoside catabolic process
The chemical reactions and pathways resulting in the breakdown of purine nucleoside, one of a family of organic molecules consisting of a purine base covalently bonded to a sugar ribose (a ribonucleoside) or deoxyribose (a deoxyribonucleoside).
Identifier: GO:0006152
Synonyms: purine nucleoside breakdown; purine nucleoside catabolism; purine nucleoside degradation
Parent terms: is a nucleoside catabolic process; is a purine nucleoside metabolic process; is a purine-containing compound catabolic process
Child terms with annotated genes: purine deoxyribonucleoside catabolic process (1); purine ribonucleoside catabolic process (3)
